Transcription factor: MBD6 (methyl-CpG binding domain protein 6)
Species: Homo sapiens
Database: ChEA3, GTEx co-expression library
Content: the 300 genes whose expression follows the factor's most closely across GTEx samples

Co-expressed genes (300):
TMEM234, CPSF7, CCDC57, KATNIP, RMST, LINC00896, RECQL5, IFT140, PLA2G6, SZT2, PLEKHG4B, UBXN11, ZSWIM8, CHKB, UVSSA, WDR73, ZNF76, BRD2, LCN12, PNKP, CDK5RAP3, EOLA1-DT, RGL3, PARP6, PBX4,
CLK2, NXF1, WDR6, PILRB, CCDC191, PAN2, TSHR, PBX2, PAX8, PPIL2, NKX2-1, CNOT3, ZMAT1, SPPL2B, CCDC24, CDRT4, TMED4, TG, RGL2, CLBA1, HEMK1, MC1R, PTPN23, ZNF10, ACIN1,
CYTH2, TSC2, RING1, SMPD4, EPOR, TMEM147-AS1, PIGQ, HOOK2, STAG3L5P, MROH1, DDX17, SLC4A5, POFUT2, SLC26A7, INPP5J, PRTG, NKX2-1-AS1, POLI, KLHL14, GOLGA8M, SPINT2, NAA40, GIGYF1, UBA1, GOLGA2P5,
LINC01571, IYD, EFHC1, SLC5A8, ZNF804B, LIPG, SH2B1, TMEM259, CRYGN, SPG7, NEK8, DHX16, PCED1A, RFX1, PIGO, RAB36, FOXE1, DNAAF4, GOLGA8B, SRSF5, DDX5, ILF3, STK36, SLC25A29, HHEX,
YJU2B, PABPC1L, ZMIZ2, DYNC2I2, SALL4, ATP13A1, RBM39, MSANTD2, LENG8, EMC10, COL23A1, TPO, MAN2C1, CABIN1, TMUB2, MHENCR, GMEB2, TUBGCP6, PSMA3-AS1, AKT2, NPHP4, PI4KB, CFAP91, ZNF335, SLC26A4,
GRK1, CIRBP, RHOT2, WDR90, RHPN1, ENOSF1, RTEL1, ZNF518A, COQ8B, CDK10, ZNF19, NFRKB, EOLA2-DT, RBM23, THUMPD3-AS1, OTOS, AKAP17A, CSNK1D, TMEM80, ALOX12P2, CFAP119, MZF1, IVD, LNCNEF, ZNF606,
ZNF384, ARFGAP1, LUC7L, APBB3, HNRNPH1, CUL7, U2AF1L4, HIRA, USP20, FHIP1B, MIR3907, SF1, TCF25, PRPF3, MSL1, LINC01586, LPCAT2, LINC00174, PDIA3, YIPF2, RXRB, TRMT2A, APTR, LRRC37A3, MAEA,
DDX56, HDAC6, ABHD16A, DDX39B, SRCAP, PLVAP, MDC1, SRSF6, MIR200CHG, PCNX3, FBF1, TSTD1, SREK1, COQ4, LINC02036, D2HGDH, CLASRP, LINC01508, SNX1, ZNF512B, RUSF1, FCSK, PNN, WDR72, ZNF486,
NPNT, LRCH4, ZNF513, PHF1, PKHD1L1, ARHGAP8, PPP6R3, PPP1R13B, PHC1, KMT2D, RBM19, METTL25B, AHSA2P, ITFG2, SLC38A10, KDM4B, UNK, NSUN5P1, SFTA3, AKAP8L, SLC4A11, C2CD3, OBSL1, ZNF580, B9D1,
RBM5, KNSTRN, IFT172, TTC14, SKIC2, ZNF875, ANKHD1, PROSER3, COG7, STK33, MDH1B, CCDC30, TCTN1, FZR1, AHI1-DT, WDR27, ARSA, ARMC1, SECISBP2, SRRM2, BAZ2A, VPS28, RSRP1, CPQ, NKTR,
XRCC1, THOC7, EXOC7, TUBGCP2, SH3BP5-AS1, CDC50B, ACP6, OGFOD2, KCNJ16, PARP8, RAB11B, TP53BP1, EME2, MAMDC2-AS1, ATF6B, DIO1, ZDHHC1, CCNL2, INO80E, CDK3, TMEM50B, SLC12A8, STK11IP, PRPF40B, FAAH,
EWSR1, ZNF862, POLM, SLC25A35, ZBTB48, RPL32P3, TP53I13, VWDE, GLT8D1, MTA1, GNAS, USP40, PLEKHH1, HNRNPA3, C16orf89, GBF1, ATN1, TRPC4AP, CLCN7, TTL, ZNF226, ZNF135, PDE8B, GGA2, U2AF2
